Organism: Homo sapiens
Source: Human Phenotype Ontology gene annotations (part 3 of 3)

Genes with this phenotype in their diseases, continued:
- POLD1: mandibular hypoplasia-deafness-progeroid syndrome (OMIM:615381, 1/4)
- POLD3: immunodeficiency 122 (OMIM:620869, 1/1)
- POLG: mitochondrial DNA depletion syndrome 4a (OMIM:203700)
- POLG2: mitochondrial DNA depletion syndrome 16 (hepatic type) (OMIM:618528, 1/1)
- POU2AF1: Primary biliary cholangitis (ORPHA:186, frequent)
- PPARG: PPARG-related familial partial lipodystrophy (ORPHA:79083, very frequent)
- PPP1R21: neurodevelopmental disorder with hypotonia, facial dysmorphism, and brain abnormalities (OMIM:619383, 2/9)
- PRDX1: methylmalonic aciduria and homocystinuria type cblC (OMIM:277400, 1/3)
- PRF1: Familial hemophagocytic lymphohistiocytosis (ORPHA:540, frequent); familial hemophagocytic lymphohistiocytosis 2 (OMIM:603553, 14/14)
- PRKCD: autoimmune lymphoproliferative syndrome, type III caused by mutation in PRKCD (OMIM:615559, 2/3)
- PRKCSH: Isolated polycystic liver disease (ORPHA:2924, very frequent)
- PSAP: combined PSAP deficiency (OMIM:611721, 2/2); Encephalopathy due to prosaposin deficiency (ORPHA:139406, very frequent); Gaucher disease due to saposin C deficiency (OMIM:610539, 3/3)
- PSKH1: cholestasis, progressive familial intrahepatic, 13 (OMIM:620962, 2/3)
- PSMB10: Omenn syndrome (ORPHA:39041, very frequent)
- PSMB4: proteasome-associated autoinflammatory syndrome 3 (OMIM:617591)
- PSMB8: proteasome-associated autoinflammatory syndrome 1 (OMIM:256040, 19/24)
- PSMG2: proteasome-associated autoinflammatory syndrome 4 (OMIM:619183, 1/1)
- PSTPIP1: hyperzincemia with functional zinc depletion (OMIM:601979)
- PTEN: macrocephaly-autism syndrome (OMIM:605309, very rare)
- PTPMT1: neurodevelopmental disorder with ataxia and brain abnormalities (OMIM:621199, 1/6)
- PTPN11: Noonan syndrome (ORPHA:648, frequent)
- PTRH2: neurologic, endocrine, and pancreatic disease, multisystem, infantile-onset 1 (OMIM:616263, 1/2); Infantile multisystem neurologic-endocrine-pancreatic disease (ORPHA:456312, occasional)
- PUS7: intellectual developmental disorder with abnormal behavior, microcephaly, and short stature (OMIM:618342, 1/6)
- PYGL: glycogen storage disease VI (OMIM:232700, 4/4); Glycogen storage disease due to liver glycogen phosphorylase deficiency (ORPHA:369, very frequent)
- RAB27A: Griscelli syndrome type 2 (ORPHA:79477, very frequent)
- RAF1: Noonan syndrome (ORPHA:648, frequent)
- RAG1: T-B-NK+  severe combined immunodeficiency due to complete RAG1/2 deficiency (ORPHA:331206, occasional); Omenn syndrome (OMIM:603554); Omenn syndrome (ORPHA:39041, very frequent)
- RAG2 (recombination activating 2): T-B-NK+  severe combined immunodeficiency due to complete RAG1/2 deficiency (ORPHA:331206, occasional); Omenn syndrome (OMIM:603554); Omenn syndrome (ORPHA:39041, very frequent)
- RASA2: Noonan syndrome (ORPHA:648, frequent)
- RBCK1: polyglucosan body myopathy 1 with or without immunodeficiency (OMIM:615895, 2/3)
- RBSN: congenital myelofibrosis with anemia, neutropenia, developmental delay, and ocular abnormalities (OMIM:620939, 3/3)
- RC3H1: hemophagocytic lymphohistiocytosis, familial, 6 (OMIM:618998, 1/1)
- REL: immunodeficiency 92 (OMIM:619652, 1/1)
- RFT1: RFT1-CDG (ORPHA:244310, frequent); RFT1-congenital disorder of glycosylation (OMIM:612015, 1/1)
- RFXANK: MHC class II deficiency 2 (OMIM:620815, 2/16)
- RFXAP: MHC class II deficiency 4 (OMIM:620817, 1/4)
- RHAG: overhydrated hereditary stomatocytosis (OMIM:185000)
- RHBDF2: Palmoplantar keratoderma-esophageal carcinoma syndrome (ORPHA:2198, frequent)
- RHD: Rh isoimmunization (OMIM:619462)
- RINT1: infantile liver failure syndrome 3 (OMIM:618641, 3/3)
- RIPK1 (receptor interacting serine/threonine kinase 1): autoinflammation with episodic fever and lymphadenopathy (OMIM:618852, 3/12)
- RIT1: Noonan syndrome (ORPHA:648, frequent)
- RMND1: combined oxidative phosphorylation defect type 11 (OMIM:614922, occasional)
- RMRP: Cartilage-hair hypoplasia (ORPHA:175, occasional); Omenn syndrome (ORPHA:39041, very frequent)
- RNASEH2A: Aicardi-Goutieres syndrome 4 (OMIM:610333)
- RNU4ATAC: Roifman syndrome (OMIM:616651)
- RNU7-1: Aicardi-Goutieres syndrome 9 (OMIM:619487, 1/16)
- RORC: autosomal recessive mendelian susceptibility to mycobacterial diseases due to complete RORgamma receptor deficiency (OMIM:616622, 2/7)
- RPGRIP1L: Joubert syndrome with hepatic defect (ORPHA:1454, very frequent)
- RRAS: Noonan syndrome (ORPHA:648, frequent)
- RRAS2: Noonan syndrome (ORPHA:648, frequent)
- RTEL1: Dyskeratosis congenita (ORPHA:1775, occasional)
- RTL1: Kagami-Ogata syndrome due to paternal uniparental disomy of chromosome 14 (ORPHA:96334, occasional)
- SAA1: AA amyloidosis (ORPHA:85445, frequent)
- SASH3: immunodeficiency 102 (OMIM:301082, 2/4)
- SBDS: Shwachman-Diamond syndrome (ORPHA:811, very rare); Shwachman-Diamond syndrome 1 (OMIM:260400)
- SC5D: Lathosterolosis (ORPHA:46059, frequent)
- SCARB2 (scavenger receptor class B member 2): Gaucher disease type 1 (ORPHA:77259, very frequent)
- SCN4A: congenital myopathy 22B (OMIM:620369, 1/10)
- SCO1: mitochondrial complex IV deficiency, nuclear type 1 (OMIM:220110); mitochondrial complex IV deficiency, nuclear type 4 (OMIM:619048, 1/1)
- SCO2: cardioencephalomyopathy, fatal infantile, due to cytochrome c oxidase deficiency 1 (OMIM:604377, 4/5); mitochondrial complex IV deficiency, nuclear type 1 (OMIM:220110)
- SCYL1: acute infantile liver failure-cerebellar ataxia-peripheral sensory motor neuropathy syndrome (OMIM:616719, 3/3)
- SDHD: Mitochondrial Complex II Deficiency Nuclear Type 3 (OMIM:619167, 1/1)
- SEC63: Isolated polycystic liver disease (ORPHA:2924, very frequent); polycystic liver disease 2 (OMIM:617004)
- SEMA4D: Primary sclerosing cholangitis (ORPHA:171, frequent)
- SF3B1: Acquired idiopathic sideroblastic anemia (ORPHA:75564, occasional)
- SGSH: mucopolysaccharidosis type 3A (OMIM:252900, 10/110)
- SH2B3: myelofibrosis (OMIM:254450, 2/2)
- SH2D1A: X-linked lymphoproliferative disease due to SH2D1A deficiency (OMIM:308240, 3/7)
- SHARPIN: autoinflammation with episodic fever and immune dysregulation (OMIM:620795, 1/2)
- SKIC2: Trichohepatoenteric syndrome (ORPHA:84064, frequent); trichohepatoenteric syndrome 2 (OMIM:614602, 1/1)
- SKIC3 (SKI3 subunit of superkiller complex): trichohepatoenteric syndrome 1 (OMIM:222470); Trichohepatoenteric syndrome (ORPHA:84064, frequent)
- SLC17A5: free sialic acid storage disease, infantile form (OMIM:269920)
- SLC19A1: immunodeficiency 114 (OMIM:620603, 1/3)
- SLC22A5: Systemic primary carnitine deficiency (ORPHA:158, very frequent); systemic primary carnitine deficiency disease (OMIM:212140, 1/5)
- SLC25A1: D,L-2-hydroxyglutaric aciduria (OMIM:615182, occasional)
- SLC25A13: Neonatal intrahepatic cholestasis due to citrin deficiency (ORPHA:247598, frequent); Citrullinemia type II (ORPHA:247585, frequent)
- SLC25A15 (solute carrier family 25 member 15): Hyperornithinemia-hyperammonemia-homocitrullinuria syndrome (ORPHA:415, frequent); ornithine translocase deficiency (OMIM:238970)
- SLC25A19: Amish lethal microcephaly (OMIM:607196); Amish lethal microcephaly (ORPHA:99742, occasional)
- SLC25A20: Carnitine-acylcarnitine translocase deficiency (ORPHA:159, very frequent); carnitine-acylcarnitine translocase deficiency (OMIM:212138, 1/1)
- SLC29A3: H syndrome (OMIM:602782, 13/23)
- SLC2A1: Stomatin-Deficient Cryohydrocytosis with Mental Retardation, Seizures, Cataracts, and Massive Hepatosplenomegaly (OMIM:608885)
- SLC2A2: Fanconi-Bickel syndrome (ORPHA:2088, frequent); glycogen storage disease due to GLUT2 deficiency (OMIM:227810, 2/3)
- SLC30A10: cirrhosis - dystonia - polycythemia - hypermanganesemia syndrome (OMIM:613280, 5/15); Cirrhosis-dystonia-polycythemia-hypermanganesemia syndrome (ORPHA:309854, frequent)
- SLC34A2: Pulmonary alveolar microlithiasis (ORPHA:60025, occasional)
- SLC35C1: Leukocyte adhesion deficiency type II (ORPHA:99843, occasional)
- SLC37A4: glycogen storage disease Ib (OMIM:232220, 1/1); glycogen storage disease Ib (OMIM:232240, 1/1); congenital disorder of glycosylation, type IIw (OMIM:619525, 1/1); 1 more
- SLC38A3: developmental and epileptic encephalopathy 102 (OMIM:619881, 1/10)
- SLC39A4: acrodermatitis enteropathica (OMIM:201100)
- SLC40A1: hemochromatosis type 4 (OMIM:606069, 5/20)
- SLC4A1: Hereditary spherocytosis (ORPHA:822, frequent)
- SLC7A7: Lysinuric protein intolerance (ORPHA:470, frequent); lysinuric protein intolerance (OMIM:222700, 8/10)
- SLCO2A1: Pachydermoperiostosis (ORPHA:2796, occasional)
- SMPD1: Niemann-Pick disease type B (OMIM:607616, 10/15); Niemann-Pick disease type A (OMIM:257200, 10/10); Chronic visceral acid sphingomyelinase deficiency (ORPHA:77293, frequent)
- SNX10 (sorting nexin 10): autosomal recessive osteopetrosis 8 (OMIM:615085, 6/8); Autosomal recessive malignant osteopetrosis (ORPHA:667, very frequent)
- SNX14: autosomal recessive spinocerebellar ataxia 20 (OMIM:616354, 5/22)
- SOCS1: autoinflammatory syndrome with immunodeficiency (OMIM:619375, 1/10)
- SOS1: Noonan syndrome (ORPHA:648, frequent)
- SOS2: Noonan syndrome (ORPHA:648, frequent)
- SOX10: Peripheral demyelinating neuropathy-central dysmyelinating leukodystrophy-Waardenburg syndrome-Hirschsprung disease (ORPHA:163746, occasional)
- SP110: Hepatic veno-occlusive disease-immunodeficiency syndrome (ORPHA:79124, frequent)
- SPIB: Primary biliary cholangitis (ORPHA:186, frequent)
- SPIN4: Lui-Jee-Baron syndrome (OMIM:301114, 1/1)
- SPRED2: Noonan syndrome (ORPHA:648, frequent)
- SPTA1: Hereditary spherocytosis (ORPHA:822, frequent)
- SPTB: Hereditary spherocytosis (ORPHA:822, frequent)
- SRP54: Shwachman-Diamond syndrome 1 (OMIM:260400)
- SRSF2: Systemic mastocytosis with associated hematologic neoplasm (ORPHA:98849, occasional)
- STAT1: autoimmune enteropathy and endocrinopathy - susceptibility to chronic infections syndrome (OMIM:614162, 4/10)
- STEAP3: severe congenital hypochromic anemia with ringed sideroblasts (OMIM:615234, 1/3)
- STIM1: combined immunodeficiency due to STIM1 deficiency (OMIM:612783, 2/3)
- STX11: Familial hemophagocytic lymphohistiocytosis (ORPHA:540, frequent); familial hemophagocytic lymphohistiocytosis 4 (OMIM:603552, 21/21)
- STXBP2: Familial hemophagocytic lymphohistiocytosis (ORPHA:540, frequent)
- SUCLG1: Fatal infantile lactic acidosis with methylmalonic aciduria (ORPHA:17, frequent)
- SUMF1: Multiple sulfatase deficiency (ORPHA:585, very frequent); mucosulfatidosis (OMIM:272200)
- SUPT7L (SPT7 like, STAGA complex subunit gamma): FISCHER-ZIRNSAK PROGEROID SYNDROME (OMIM:621130, 1/1)
- SURF1: mitochondrial complex IV deficiency, nuclear type 1 (OMIM:220110)
- TACO1: mitochondrial complex IV deficiency, nuclear type 1 (OMIM:220110)
- TALDO1: transaldolase deficiency (OMIM:606003)
- TCF4: Primary sclerosing cholangitis (ORPHA:171, frequent)
- TCIRG1: autosomal recessive osteopetrosis 1 (OMIM:259700, 5/5); Autosomal recessive malignant osteopetrosis (ORPHA:667, very frequent)
- TCN2: transcobalamin II deficiency (OMIM:275350, 1/1)
- TERC: Dyskeratosis congenita (ORPHA:1775, occasional)
- TERT: Dyskeratosis congenita (ORPHA:1775, occasional)
- TET2: Primary myelofibrosis (ORPHA:824, frequent); Acquired idiopathic sideroblastic anemia (ORPHA:75564, occasional); Systemic mastocytosis with associated hematologic neoplasm (ORPHA:98849, occasional)
- TFE3: intellectual developmental disorder, X-linked, syndromic, with pigmentary mosaicism and coarse facies (OMIM:301066, 1/2)
- TFR2: TFR2-related hemochromatosis (ORPHA:225123, occasional)
- TGFB1: cystic fibrosis (OMIM:219700, 1/71); Camurati-Engelmann disease (ORPHA:1328, occasional)
- TIMMDC1: Isolated complex I deficiency (ORPHA:2609, very frequent)
- TINF2 (TERF1 interacting nuclear factor 2): Dyskeratosis congenita (ORPHA:1775, occasional)
- TKFC (triokinase and FMN cyclase): triokinase and FMN cyclase deficiency syndrome (OMIM:618805, 1/4)
- TKT: Transketolase deficiency (ORPHA:488618, occasional)
- TLR8: immunodeficiency 98 with autoinflammation, X-linked (OMIM:301078, 5/6)
- TMEM126B: Isolated complex I deficiency (ORPHA:2609, very frequent)
- TMEM165: TMEM165-congenital disorder of glycosylation (OMIM:614727, 4/4)
- TMEM67 (transmembrane protein 67): COACH syndrome 1 (OMIM:216360, 9/12); Joubert syndrome with hepatic defect (ORPHA:1454, very frequent); Meckel syndrome, type 3 (OMIM:607361, 2/5)
- TMEM70 (transmembrane protein 70): TMEM70-related mitochondrial encephalo-cardio-myopathy (ORPHA:1194, frequent)
- TNFRSF11A: autosomal recessive osteopetrosis 7 (OMIM:612301, 4/8)
- TNFRSF13B: immunodeficiency, common variable, 2 (OMIM:240500)
- TNFRSF13C: immunodeficiency, common variable, 2 (OMIM:240500)
- TNFRSF1A: TNF receptor 1-associated periodic fever syndrome (OMIM:142680, 9/158)
- TNFRSF1B: Sézary syndrome (ORPHA:3162, frequent); Classic mycosis fungoides (ORPHA:2584, occasional)
- TNFSF11 (TNF superfamily member 11): Autosomal recessive malignant osteopetrosis (ORPHA:667, very frequent)
- TNFSF15: Primary biliary cholangitis (ORPHA:186, frequent)
- TNNI3: Familial isolated restrictive cardiomyopathy (ORPHA:75249, occasional)
- TNNT2: Familial isolated restrictive cardiomyopathy (ORPHA:75249, occasional)
- TNPO3: Primary biliary cholangitis (ORPHA:186, frequent)
- TOGARAM1 (TOG array regulator of axonemal microtubules 1): Joubert syndrome 37 (OMIM:619185, 1/5)
- TRAC: TCR-alpha-beta-positive T-cell deficiency (OMIM:615387, 2/2)
- TRAF3 (TNF receptor associated factor 3): immunodeficiency 132B (OMIM:621096, 1/1)
- TRAPPC11: autosomal recessive limb-girdle muscular dystrophy type R18 (OMIM:615356, occasional); TRAPPC11-related limb-girdle muscular dystrophy R18 (ORPHA:369840, frequent)
- TREX1: Aicardi-Goutieres syndrome 1 (OMIM:225750, 9/19)
- TRIM37 (tripartite motif containing 37): Mulibrey nanism (ORPHA:2576, frequent); mulibrey nanism (OMIM:253250, 37/42)
- TRMU: acute infantile liver failure due to synthesis defect of mtDNA-encoded proteins (OMIM:613070, 13/13); Mitochondrial myopathy with reversible cytochrome C oxidase deficiency (ORPHA:254864, occasional)
- TRPV6 (transient receptor potential cation channel subfamily V member 6): Neonatal severe primary hyperparathyroidism (ORPHA:417, very frequent)
- TSFM (Ts translation elongation factor, mitochondrial): fatal mitochondrial disease due to combined oxidative phosphorylation defect type 3 (OMIM:610505)
- TUFM: combined oxidative phosphorylation defect type 4 (OMIM:610678)
- TYMS: Dyskeratosis congenita (ORPHA:1775, occasional)
- UBR1 (ubiquitin protein ligase E3 component n-recognin 1): Johanson-Blizzard syndrome (OMIM:243800, 1/1)
- UCP2: Hyperinsulinism due to UCP2 deficiency (ORPHA:276556, occasional)
- UGGT1: Congenital disorder of glycosylation, type IICC (OMIM:621381, 1/11)
- UNC13A: neurodevelopmental disorder with speech delay, movement abnormalities, and seizures (OMIM:621456, 1/1)
- UNC13D: Familial hemophagocytic lymphohistiocytosis (ORPHA:540, frequent)
- UQCRB: mitochondrial complex III deficiency nuclear type 3 (OMIM:615158, 1/1)
- UROS: congenital erythropoietic porphyria (OMIM:263700, 2/2)
- USB1: Dyskeratosis congenita (ORPHA:1775, occasional)
- USP18: pseudo-TORCH syndrome 2 (OMIM:617397, 1/5)
- VIPAS39 (VPS33B interacting protein, apical-basolateral polarity regulator, spe-39 homolog): arthrogryposis, renal dysfunction, and cholestasis 2 (OMIM:613404, 1/1); Arthrogryposis-renal dysfunction-cholestasis syndrome (ORPHA:2697, frequent)
- VMA12: TMEM199-CDG (OMIM:616829, 3/7)
- VMA22: CCDC115-CDG (OMIM:616828)
- VPS13A: Choreoacanthocytosis (ORPHA:2388, occasional)
- VPS33A: mucopolysaccharidosis-plus syndrome (OMIM:617303, 14/15)
- VPS33B (VPS33B late endosome and lysosome associated): Progressive Familial Intrahepatic Cholestasis 12 (OMIM:620010, 2/3); Arthrogryposis-renal dysfunction-cholestasis syndrome (ORPHA:2697, frequent)
- VPS45: congenital neutropenia-myelofibrosis-nephromegaly syndrome (OMIM:615285, 7/7)
- VPS4A: cerebellar hypoplasia-intellectual disability-congenital microcephaly-dystonia-anemia-growth retardation syndrome (OMIM:619273, 4/5)
- WDR19: asphyxiating thoracic dystrophy 5 (OMIM:614376, 1/1)
- WDR35: cranioectodermal dysplasia 2 (OMIM:613610)
- WDR83OS: neurodevelopmental disorder with variable familial hypercholanemia (OMIM:621016, 5/12)
- WRAP53 (WD repeat containing antisense to TP53): Dyskeratosis congenita (ORPHA:1775, occasional)
- WT1: Desmoplastic small round cell tumor (ORPHA:83469, frequent)
- XIAP: X-linked lymphoproliferative disease due to SH2D1A deficiency (OMIM:308240, 3/7); X-linked lymphoproliferative disease due to XIAP deficiency (OMIM:300635)
- XK: XK-related neurodegenerative disease (OMIM:300842, 5/12)
- XYLT1: XYLT1-CDG (ORPHA:370930, frequent)
- YARS1: neurologic, endocrine, and pancreatic disease, multisystem, infantile-onset 2 (OMIM:619418, 1/2)
- YARS2: myopathy, lactic acidosis, and sideroblastic anemia 2 (OMIM:613561, occasional)
- ZAP70: combined immunodeficiency due to ZAP70 deficiency (OMIM:269840)
- ZFYVE19: cholestasis, progressive familial intrahepatic, 9 (OMIM:619849, 9/9)
- ZIC3: heterotaxy, visceral, 1, X-linked (OMIM:306955, 1/2)
- ZNF699: DEGCAGS syndrome (OMIM:619488, 1/13)
- ZNFX1 (zinc finger NFX1-type containing 1): immunodeficiency 91 and hyperinflammation (OMIM:619644, 13/15)

Genes in whose patients this phenotype was looked for and not seen (9):
- SEMA7A (semaphorin 7A (JohnMiltonHagen blood group)): cholestasis, progressive familial intrahepatic, 11 (OMIM:619874, 0/1)
- DAP3 (death associated protein 3): Perrault syndrome 7 (OMIM:621101, 0/3)
- CILK1 : Cranioectodermal dysplasia 6 (OMIM:621337, 0/4)
- GALM : galactosemia 4 (OMIM:618881, 0/8)
- LTBP3 : geleophysic dysplasia 3 (OMIM:617809, 0/3)
- IFT140 : Cranioectodermal dysplasia 5 (OMIM:621180, 0/1)
- DVL1 (dishevelled segment polarity protein 1): autosomal dominant Robinow syndrome 2 (OMIM:616331, 0/3)
- EPG5 (ectopic P-granules 5 autophagy tethering factor): neurodevelopmental disorder with parkinsonism or other movement abnormalities (OMIM:621506, 0/12)
- GLB1 : GM1 gangliosidosis type 3 (OMIM:230650, 0/3)

Further genes annotated to more specific terms (59):
- ANKRD55 (ankyrin repeat domain 55)
- BRCA1 (BRCA1 DNA repair associated)
- BRCA2 (BRCA2 DNA repair associated)
- CD247 (CD247 molecule)
- CD3D (CD3 delta subunit of T-cell receptor complex)
- CD3E (CD3 epsilon subunit of T-cell receptor complex)
- CD70 (CD70 molecule)
- CDKN2A (cyclin dependent kinase inhibitor 2A)
- CILK1 (ciliogenesis associated kinase 1)
- COG1 (component of oligomeric golgi complex 1)
- COPZ1 (coat protein complex I subunit zeta 1)
- CTSA (cathepsin A)
- CTSK (cathepsin K)
- DNASE2 (deoxyribonuclease 2, lysosomal)
- DZIP1L (DAZ interacting zinc finger protein 1 like)
- FARSA (phenylalanyl-tRNA synthetase subunit alpha)
- FDXR (ferredoxin reductase)
- FGFR2 (fibroblast growth factor receptor 2)
- FOXN1 (forkhead box N1)
- GBE1 (1,4-alpha-glucan branching enzyme 1)
- GCLC (glutamate-cysteine ligase catalytic subunit)
- GNB2 (G protein subunit beta 2)
- HAVCR2 (hepatitis A virus cellular receptor 2)
- IARS1 (isoleucyl-tRNA synthetase 1)
- IFNG (interferon gamma)
- IFNGR1 (interferon gamma receptor 1)
- IKBKG (inhibitor of nuclear factor kappa B kinase regulatory subunit gamma)
- IL27RA (interleukin 27 receptor subunit alpha)
- IL2RA (interleukin 2 receptor subunit alpha)
- IL6ST (interleukin 6 cytokine family signal transducer)
- JAK1 (Janus kinase 1)
- JAK3 (Janus kinase 3)
- KIF3B (kinesin family member 3B)
- LPL (lipoprotein lipase)
- LSM11 (LSM11, U7 small nuclear RNA associated)
- NCKAP1L (NCK associated protein 1 like)
- PALB2 (partner and localizer of BRCA2)
- PALLD (palladin, cytoskeletal associated protein)
- PHEX (phosphate regulating endopeptidase X-linked)
- PTCRA (pre T cell antigen receptor alpha)
- PTPN2 (protein tyrosine phosphatase non-receptor type 2)
- PTPN22 (protein tyrosine phosphatase non-receptor type 22)
- PTPRC (protein tyrosine phosphatase receptor type C)
- RABL3 (RAB, member of RAS oncogene family like 3)
- RAC2 (Rac family small GTPase 2)
- RASGRP1 (RAS guanyl releasing protein 1)
- RBM8A (RNA binding motif protein 8A)
- RHCE (Rh blood group CcEe antigens)
- RNASEH2B (ribonuclease H2 subunit B)
- RNASEH2C (ribonuclease H2 subunit C)
- RUNX1 (RUNX family transcription factor 1)
- SAMHD1 (SAM and HD domain containing deoxynucleoside triphosphate triphosphohydrolase 1)
- SMAD4 (SMAD family member 4)
- STAT3 (signal transducer and activator of transcription 3)
- STAT4 (signal transducer and activator of transcription 4)
- TMEM63B (transmembrane protein 63B)
- TP53 (tumor protein p53)
- TULP3 (TUB like protein 3)
- VPS11 (VPS11 core subunit of CORVET and HOPS complexes)

Phenotype: Hepatomegaly
Abnormally increased size of the liver.
Identifier: HP:0002240
Synonyms: Enlarged liver
Parent terms: is a Visceromegaly; is a Abnormal liver morphology
Child terms with annotated genes: Hepatosplenomegaly (175); Fluctuating hepatomegaly (1)
